# ZNF816 (zinc finger protein 816)

Organism: Homo sapiens
Source: ChIP-Atlas target genes
Method: ChIP-seq peaks within 1 kb of the transcription start site, averaged over public experiments; at most 1,000 genes are listed

Genes ranked by mean peak score (1000):
NPAS4, IQSEC3, XKR7, HTR5A, RAB37, CELSR3, MTRNR2L2, L1CAM, CPLX2, GLRA1, BARHL1, CHGB, RANBP3, LHFPL5, MTRNR2L8, INSM2, SNAP25, PLK1, ABCC6, WIPI2, EPHA10, HPCA, OGFOD1, NUDT21, IKZF3,
NTSR2, SPOP, ZNF286A, STMN3, UNC80, MAPK8IP2, H4C12, SCRT2, MZT1, BORA, SST, KCNK12, NPPB, SLC39A3, CDIP1, GDAP1L1, RBM28, UBE2Q1, MMP24, STX16, KDM3A, SRRM3, VGF, CHRNB2, CCDC92B,
LEMD3, H2BC17, HES3, DDX1, MARK2, MARCHF4, IPO4, ANK1, WDR74, SLC12A5, NUF2, MED23, MOB4, PMS2, AIMP2, NRL, DCAF11, DPY19L4, TIGD1, PLEKHM3, GCFC2, EIF4E2, KANSL3, PHF1, PGRMC2,
TK1, SLC7A6OS, PRMT7, RRM2, PCNA, KATNA1, MRPL44, IRF9, NRSN1, NSUN5, THUMPD3, CHRM4, WDR36, SEZ6, OGDHL, GAB2, NME1-NME2, NME1, GINS1, PTPRN, ANKRD36, E2F6, ANAPC11, ALYREF, NEURL2,
INTS12, GSTCD, CTSA, CENPA, CHGA, POLR3E, TMEM242, AATF, TRIP4, SVOP, VWC2L, PEX3, ADAT2, CEP295, PTPRS, GTF2H2, CCDC88A, RABGGTA, SNRPB2, CNPY3, SLC25A10, SCGN, EXOSC6, GRIA2, ATIC,
MIPOL1, HAAO, SNRPB, PSMD12, FAAP24, CEP89, CDK5RAP1, HEMK2, HEATR5A, TINF2, ESYT3, RMND5A, EFCAB13, SLC25A21, EVI5, RNF130, LRP2BP, ANKRD37, FAM227B, DTWD1, SLBP, H4C3, DCAF10, DRG2, PTDSS1,
MTERF3, ANKRD36C, STAT3, POLR2J3, KLF11, G6PC3, SLC44A1, TTPAL, SLC45A4, DTD2, NDUFAF1, HECTD1, GTF3C3, DDX18, STK4, CBFA2T2, PBK, HAL, CDCA7, TMEM106B, LRRC37A3, CPPED1, RBSN, SCRT1, ODC1,
ZCCHC3, STX18, CCNL1, NPRL2, GTF2H2C_2, CYB561D2, NOC3L, CKAP2L, LRRC59, COPS7B, HBQ1, CSTF1, AURKA, ZFYVE27, PPP1R3C, PET117, KAT14, DCLRE1C, CCDC107, TMEM186, PMM2, LUC7L, PMVK, SF3A3, PGBD5,
LIN9, GTF2H2C, NOL7, DCP1A, SCAMP5, MRPL40, HIRA, DNAJC6, TBC1D13, NUS1, ATP6V1B2, TPH2, MFF, BAIAP2, TMEM181, KAT5, MTF2, PDE4C, EBAG9, TMEM18, STK25, SLC35A3, GRM1, FITM2, TAB1,
MTIF2, METTL9, COPS6, CMTR2, APMAP, USP37, CNOT9, ACTR3, ACAD9, ABCA3, ZNF292, RPL31, PSMF1, NDUFS3, KBTBD4, CYB5R4, RBM45, ZNF341, VTA1, RRN3, NMBR, HDAC4, NHLRC1, CALM1, TRMT6,
MCM8, ASB6, AP3B2, SIRT1, SCFD1, ZNF843, CNPPD1, ACYP2, RFC1, LAMP1, G2E3, WWOX, MDP1, STAT1, REXO5, ERI2, ATR, TRPC4AP, PARL, OXA1L, MRPL58, FOXRED2, CPNE4, NDUFAF5, ESF1,
ENOSF1, LDHA, LATS1, UBOX5, PLK3, FASTKD5, USPL1, HMGB1, DHDDS, PEDS1-UBE2V1, PEDS1, WTAP, SOD2, RPS10-NUDT3, RPS10, MIA2, SULT1A4, SULT1A3, HS3ST2, SGO2, RANBP2, MTFR2, KIF16B, CERS6, POLE4,
EIF2D, DYNLT2, POLR2C, ERMARD, WASHC2C, SAYSD1, RSPH3, MTHFD2, HRH3, HMGA1, WDFY1, SURF6, HMGB2, TRIB1, RAB5IF, HBS1L, EXOC2, C14orf119, ACIN1, TRMT2A, RANBP1, LOC112694756, GRM2, SNRPD1, ACTL6B,
NOXA1, GPR6, CASC3, RBL1, ANKAR, MRPL3, PRMT5, SRP68, FOXN2, SRA1, NUBP1, NAA20, MRPL38, NXF1, AIP, TUBGCP3, TTI1, RPRD1B, PSMD3, TACO1, HJURP, ABCF1, RABL2B, IFT38, TOMM34,
MRPL21, IGHMBP2, RUNDC3A, PRKDC, MCM4, E2F3, WDR70, NCOA5, SEC24A, GTSE1, ABT1, TBC1D19, KCNH6, H4C15, H4C14, KCTD5, FRA10AC1, COP1, BLM, ZNF337, COMMD2, TOP3B, NSFL1C, MNAT1, C19orf53,
SETD6, PTCD1, NGDN, CPSF4, SNX17, FAM120B, EIF2B4, PRPF6, EPM2A, USP14, SECISBP2L, METTL2A, GORASP2, ZC3H6, TOB2, SNAP47, JMJD4, FANCL, AHCY, SEZ6L2, ASPHD1, TM9SF1, TCAIM, RAD54L2, NOL10,
GJA10, DBI, C2orf76, OPA1, LONP1, IMPDH2, H4C11, FNTA, EFTUD2, DNAAF19, CATSPERD, CDC50A, SLC25A13, RNASEH1, TEFM, RTN4, RIF1, PALB2, DCTN5, CDC20, USP4, SRP19, PIP4P1, BRMS1L, SIRT4,
NOL11, KIAA1586, MEMO1, MARCHF7, KHDRBS1, ENO1, MRPL39, ROMO1, NFS1, NCOA3, ZNF23, SCAND1, MCM3, SEC23A, NCBP3, THUMPD2, SPAG16, ZNF425, ZNF398, RRP9, PARP3, CHEK1, DSTYK, XYLB, SMARCD2,
ARL6IP1, AARS2, RPS15A, PTPN4, PDE11A, NUP54, GHDC, ESD, EPB41L4B, E2F1, BMS1, VPS16, PCED1A, SPRYD4, RPL27, NET1, LTV1, SLX1B, SLX1A, LRIG1, C17orf75, BOLA2B, BOLA2, ATRN, WFDC3,
NAE1, DNTTIP1, DNPH1, COMMD1, HSPE1-MOB4, HSPE1, HSPD1, GEMIN7, TSLIG3B, EZH1, C6orf89, ALG8, SSBP1, NBPF1, CFDP1, NDUFAB1, CLK1, ADAM17, TICRR, HNRNPAB, BPTF, ATP7B, ALG11, ZWINT, VPS29,
RAD9B, CFAP20, PKP4, NHEJ1, TMEM14B, FANCD2, SNRPE, SF3A2, PLEKHJ1, FAM177A1, COPS8, TMX3, TMEM101, NDUFS7, MRPS23, CCDC43, CCDC102B, ADISSP, USP32, UCHL5, SEC14L1, RO60, NMS, KDM8, TRMT61B,
RPIA, RMDN2, CA5A, SYP, MRTFB, LARP1, HDGF, EAPP, DHRS4, CKLF-CMTM1, CKLF, C10orf88, ZNF721, SRP54, RCCD1, PLS1, PIGG, NAPB, EMC9, ZNF706, TP53I3, PTP4A2, PDHB, MC1R, SLX9,
EIF2B3, DNAJC27, COMMD4, CCDC126, AGPS, SRSF1, SCAF11, MAP2K2, DNMT3A, AKAP10, TBC1D32, SOS1, SAAL1, DR1, CAMLG, PIMREG, PIK3R3, KIF18B, KIF15, KIAA1143, CENPS-CORT, CENPS, PCNX4, MYH7B, LRP6,
GSS, CRLS1, BIRC5, TTI2, TMX4, SAR1B, MPHOSPH10, MLLT1, MDC1, MCEE, GPCPD1, DDX56, CENPF, VCPKMT, GDAP1, CDC25C, MAVS, GMCL1, CTXN2, ZNF451, ZBTB45, TDP2, MRPS18C, HELQ, ARFGAP3,
ACOT13, TSLIG1, SPAG4, RPL37, RBM12, RBBP4, DCP1B, CPNE1, CLVS1, ZBTB9, TSEN54, PDE1C, NAGK, CCZ1B, CASKIN2, ATAD2B, TCF19, PSMD7, PIKFYVE, CCHCR1, BICDL1, ZFR, TBCD, SNU13, PDIA4,
CNTRL, C5, TRIM44, TASOR, SLC25A36, ARID1A, MRPL27, EME1, CDC16, URGCP, UBE2D4, SF3B6, RPL5, RPL23, MRPL45, MLH3, GINS3, FAM228B, AURKAIP1, IPO11, ERLEC1, DHRS4L2, CTNNB1, ATP5MJ, ASB3,
ZSCAN12, UCKL1, PKIG, NUCLEOLIN, ID1, DSN1, CTNNBL1, UGGT1, STT3B, SLC30A6, DIMT1, WDR53, TRAK2, STRADB, KRR1, KIF22, FBXO45, F7, SCAPER, RWDD1, RABGEF1, FANCI, DCPS, AKAP11, UBE2Z,
TMEM230, PLXNB1, NOP14, HNRNPD, GRK4, EEF2K, DDX19A, ZC3H7A, ZNF76, SACK1D, DLD, CYP20A1, TAF1B, PCK2, NFU1, BIRC6, ANKRD40, ALDOA, ZNF335, TRIM74, TMA16, RPS7, PCBD2, HESX1, EXD1,
CHP1, ASCC1, APPL1, ANAPC16, ZCCHC4, WDR11, PRKCE, DDX50, ATP5F1E, TEX14, RAD51C, PPP4R3B, NANP, MFAP3, HDDC2, FAM114A2, ARL4D, ZNF501, UBE2D3, SOWAHC, SEPTIN10, PHF20, EIF3C, COG7, CISD2,
CDS2, RFC3, ITGB3BP, EFCAB7, AKAIN1, UBAP2L, HDAC2, LTAP1, ZKSCAN2, VARS1, USP42, TOP1, PPARD, KDM1A, HIRIP3, FRG1, FAN1, CFAP69, CD320, LCLAT1, IMP4, DGAT1, VMA22, C5orf63, ADPGK,
AAR2, TMSB10, THTPA, MCOLN1, LDAH, FAM110A, ELOVL1, ACBD6, UTP3, RRP15, RETSAT, PDPR, PAQR4, WDR45B, TFAM, PARP2, DUSP28, DIAPH3, CCNC, C2orf69, ANKMY1, RRP1B, PRADC1, MANBAL, HSF2BP,
FUS, FMNL3, CCT7, ARHGEF12, ZER1, WSB1, TMEM41A, RAD50, NPDC1, SNRNP200, RPTOR, PPP1R3E, NOP9, NABP1, DHRS1, CCT4, ZSCAN30, NECAP2, MRPS31, ITFG2, ACSL3, SUPT7L, SLC4A1AP, PYCR1, PSMA6,
PCBP2, OXSM, NUP62, NGLY1, IL4I1, CRH, ATF5, TRAPPC6B, TFRC, SNX5, MGME1, CRY1, ATP23, TMEM179, MESP1, HPCAL1, FZD5, DNAJC11, ZCCHC7, TRAF6, TPD52L2, SLC24A1, RAG1, OSBPL8, KLHL7,
INTS14, FANCA, TMEM169, PGM2L1, PECR, OLA1, L3HYPDH, JKAMP, XRN2, MMUT, DAXX, CENPQ, ABHD12, TRIM26, PSMB5, NFKBIA, MIEN1, LRP10, GOT2, FLOT1, ZNF84, SEC13, PSMC4, PIGU, NOP58,
BUD13, SRSF2, RNF103, MXD1, MFSD11, MTRFR, THUMPD1, RMND1, PCIF1, DCPH1, ANKRD36B, TSEN15, REL, HASPIN, ARL14EP, NID1, HEXA, FOXJ3, DNAH14, DHX8, DDX41, ESCO1, EEF1AKMT2, TAP2, NMI,
MRPS34, MRPS15, EPS8, EPOP, EME2, TUT1, STAM2, PA2G4, GPR158, DPY30, TOMM22, STAT5B, PUM2, FBXO5, B3GAT2, ZNF219, VSNL1, TSN, TIPARP, TCFL5, STAU1, SGF29, SEC62, PPP1CB, NME6,
MSL2, KPNA2, IDH3B, DIABLO, DDX27, COQ9, CMTR1, CIAPIN1, B3GAT3, ATG16L1, ZNF461, SUPT3H, HUS1, HEBP2, FAM133B, CEP55, UTP11, TRDMT1, RPS15, PCMTD2, BUB1, ZGPAT, P4HA1, EIF3B, CTR9,
CSNK2A1, ARFRP1, ZBTB38, PRRC2A, PCYOX1, EIF1AD, BANF1, ARHGEF39, WDSUB1, VPS33A, SLC35F5, ITGB1BP1, DEPDC1B, CPSF3, CFL2, BOLA2-SMG1P6, ANKEF1, ALDH3A2, TCIRG1, OSTM1, NGEF, HNRNPLL, H2AX, EIF4A3, ECI1,
CCDC66, YIF1A, UQCC2, THNSL1, LSG1, ENTPD6, EIF3CL, CYCS, CIMIP6, R3HCC1, PDXDC1, OSGEPL1, MRPL10, LRRC46, EIF2S2, AURKB, ZNF3, TVP23B, MRPL19, KNOP1, GOPC, BRIX1, BCL7B, ZFPL1, USP40,
TBL3, SRSF6, RTF2, DDX59, DDX19B, CRNKL1, CFAP61, CDCA5, ZNF846, UQCC1, TTC28, TBC1D15, SH2B1, PPIH, NFAT5, NAGA, METTL8, HSF2, GTF2H3, POFUT3, EIF2B1, DHRS2, DCAF17, TBCB, PYGB
